Organism: Drosophila melanogaster
Source: FlyBase phenotype annotations (phenotypic class, or the anatomical structure affected)

Genes whose perturbation gives this phenotype (2):
- aux (auxilin): aux<I670K> (increased number) PMID:16682530
- svp (seven up): svp<1> (ectopic, somatic clone) PMID:15509769

Further genes annotated to more specific terms (157):
Actbeta, alph, amos, aop, aos, Apc, ari-1, ato, B-H1, babo, BEAF-32, ben, bif, boss, br, bun, bur, CadN, caps, Cbl, Cds, CG13392, CG2926, chp, cnk,
cno, crb, csw, cutlet, dac, Delta, dock, dos, drk, Dsor1, E(sina)1, E(sina)3, E(sina)4, E(sina)46C, E(sina)6, ed, Egfr, Egfr::tor, emc, eql, esc, eya, Fas2, fra, fzr,
gl, gogo, Gp150, Gycalpha99B, hbs, heca, hh, hpo, Hsp83, hts, ire, Jra, Kap-alpha3, Khc, klar, ksr::tor, kst, Lar, Liprin-alpha, Liprin-beta, loaf, lqf, lz, mask, Med,
melt, Met, milt, Mkp3, Moe, msi, msk, N, Nct, NetB, Nrt, oc, p53, PDZ-GEF, phyl, PIP82, PlexA, pnt, pnut, prom, pros, PTP-ER, Ptp69D, Rab6, Raf,
Raf::tor, Rap1, Ras64B, Ras85D, RasGAP1, rasp, rdgA, rdgB, rho, RhoGAP100F, Rich, rl, rno, ro, robo3, rux, S, sav, sbb, sca, scrt, SdhA, Sema1a, sens, seq,
Ser, sev, sev::tor, sina, sl, smo, Smox, so, Socs36E, Sos, spi, Src64B, ss, stan, Su(H), Ten-m, TfIIA-S, ThrRS, trio, Tsc1, ttk, tutl, unc-104, unk, Usp5,
Vav, Vps4, wgn, Wnt10, wts, Z0189, Z2528

Phenotype: inner photoreceptor cell
Eye photoreceptor cell whose rhabdomere is located in the center of each ommatidium.
Identifier: FBbt:00006008
Parent terms: is a eye photoreceptor cell
Child terms with annotated genes: photoreceptor cell R7 (130); photoreceptor cell R8 (81)
